GO term: negative regulation of SCF-dependent proteasomal ubiquitin-dependent catabolic process
Species: Candida albicans SC5314
Database: Gene Ontology annotations
Description: Any process that stops or decreases the rate, frequency or extent of SCF-dependent proteasomal ubiquitin-dependent protein catabolic process, the chemical reactions and pathways resulting in the breakdown of a protein or peptide by hydrolysis of its peptide bonds, initiated by the covalent attachment of ubiquitin, with ubiquitin-protein ligation catalyzed by an SCF (Skp1/Cul1/F-box protein) complex, and mediated by the proteasome.
Identifier: GO:0062026
Parent terms: is a negative regulation of proteasomal ubiquitin-dependent protein catabolic process; is a regulation of SCF-dependent proteasomal ubiquitin-dependent protein catabolic process
Regulates: negatively regulates SCF-dependent proteasomal ubiquitin-dependent protein catabolic process
Aspect: biological process
Evidence codes: IBA biological aspect of ancestor

Genes annotated directly (2):
- CAALFM_C109610WA (uncharacterized protein): involved in, IBA
- CAALFM_C109910CA (uncharacterized protein): involved in, IBA
